Organism: Homo sapiens
Source: miEAA, miRTarBase mature

microRNAs (20):
hsa-miR-1228-3p hsa-miR-548z hsa-miR-4698 hsa-miR-4668-5p hsa-miR-7154-5p hsa-miR-4328 hsa-miR-548d-3p hsa-miR-548h-3p hsa-miR-676-5p hsa-miR-548ap-3p hsa-miR-548aa hsa-miR-548ac hsa-miR-1264 hsa-miR-8063 hsa-miR-8060 hsa-miR-548t-3p hsa-miR-377-3p hsa-miR-3691-3p hsa-miR-548bb-3p hsa-miR-21-5p

microRNA set: EDIL3
